negative regulation of glucagon secretion
Homo sapiens, Gene Ontology annotations

Any process that stops, prevents, or reduces the frequency, rate or extent of the regulated release of glucagon.

Identifier: GO:0070093
Synonyms: down regulation of glucagon secretion; down-regulation of glucagon secretion; downregulation of glucagon secretion
Parent terms: is a regulation of glucagon secretion; is a negative regulation of peptide hormone secretion
Regulates: negatively regulates glucagon secretion
Aspect: biological process
Evidence codes: IEA electronic annotation; ISS sequence or structural similarity

Genes annotated directly (3):
- CARTPT (CART prepropeptide): involved in, IEA
- LEP (leptin): involved in, IEA
- SRRM3 (serine/arginine repetitive matrix 3): involved in, ISS
